Organism: Xenopus tropicalis
Source: Alliance of Genome Resources disease annotations
Evidence codes: IEA electronic annotation

Associated genes (1):
- mrps25 (mitochondrial ribosomal protein S25): implicated via orthology, IEA based on MRPS25 (Hsa)

Disease: combined oxidative phosphorylation deficiency 50
A combined oxidative phosphorylation deficiency that has material basis in homozygous or compound heterozygous mutation in the MRPS25 gene on chromosome 3p25.1.
Identifier: DOID:0112111
Synonyms: COXPD50
Parent terms: is a autosomal recessive disease; is a combined oxidative phosphorylation deficiency
